GO term: glutathione transferase activity
Species: Homo sapiens
Database: Gene Ontology annotations
Description: Catalysis of the reaction: RX + glutathione = an S-substituted glutathione + a halide anion + H+.
Identifier: GO:0004364
Synonyms: glutathione conjugation reaction
Parent terms: is a transferase activity, transferring alkyl or aryl (other than methyl) groups
Aspect: molecular function
Evidence codes: EXP inferred from experiment; IBA biological aspect of ancestor; IDA direct assay; IEA electronic annotation; ISS sequence or structural similarity; NAS non-traceable author statement; TAS traceable author statement

Genes annotated directly (28):
- GSTM3 (glutathione S-transferase mu 3): enables, IDA PMID:10587441; TAS (has output 1-chloro-2,4-dinitrobenzene) PMID:2345169; IDA PMID:8373352; IDA PMID:9545290; 2 more
- GSTM1 (glutathione S-transferase mu 1): enables, EXP PMID:16548513; IDA PMID:8373352; TAS PMID:8403204; IDA PMID:9084911; 2 more
- GSTM2 (glutathione S-transferase mu 2): enables, IDA PMID:16549767; IDA PMID:2034681; IDA PMID:8373352; IEA; 1 more
- GSTZ1 (glutathione S-transferase zeta 1): enables, IDA PMID:10739172; TAS PMID:9396740; IEA; IBA
- GSTA2 (glutathione S-transferase alpha 2): enables, TAS PMID:3138230; IEA; ISS; IBA
- LTC4S (leukotriene C4 synthase): enables, IBA
- GSTTP2 (glutathione S-transferase theta pseudogene 2): enables, IEA; IBA
- GSTA4 (glutathione S-transferase alpha 4): enables, IDA PMID:10329152; IDA PMID:11851347; TAS PMID:9480897; IEA; 1 more
- GSTT4 (glutathione S-transferase theta 4): enables, IEA; ISS; IBA
- GSTM5 (glutathione S-transferase mu 5): enables, IDA PMID:10587441; TAS PMID:8473333; IEA; IBA
- HPGDS (hematopoietic prostaglandin D synthase): enables, EXP PMID:10824118; EXP PMID:11672424; EXP PMID:15113825; IEA; 1 more
- GSTA3 (glutathione S-transferase alpha 3): enables, TAS PMID:9480897; IEA; ISS; IBA
- PTGES (prostaglandin E synthase): enables, IDA PMID:12672824; IEA
- MGST3 (microsomal glutathione S-transferase 3): enables, IDA PMID:36370807; IBA
- GSTT2 (glutathione S-transferase theta 2 (gene/pseudogene)): enables, IDA PMID:1417752; IEA; IBA
- GSTO1 (glutathione S-transferase omega 1): enables, EXP PMID:10783391; IDA PMID:11511179; EXP PMID:21106529; IEA; 1 more
- GSTK1 (glutathione S-transferase kappa 1): enables, EXP PMID:14709161; IDA PMID:14742434; IEA; IBA
- GSTM4 (glutathione S-transferase mu 4): enables, IDA PMID:8203914; TAS PMID:8349586; IDA PMID:8373352; IEA; 1 more
- GSTT2B (glutathione S-transferase theta 2B): enables, IDA PMID:1417752; NAS PMID:7789971; IEA; IBA
- ALOX5AP (arachidonate 5-lipoxygenase activating protein): enables, IBA
- GSTA1 (glutathione S-transferase alpha 1): enables, IDA PMID:11851347; NAS PMID:1731620; IDA PMID:20606271; IDA PMID:9084911; 2 more
- LANCL1 (LanC like glutathione S-transferase 1): enables, IEA; ISS; IBA
- GSTO2 (glutathione S-transferase omega 2): enables, EXP PMID:22522127; IEA; IBA
- MGST1 (microsomal glutathione S-transferase 1): enables, IDA (occurs in mitochondrion) PMID:20727966; IEA; ISS; IBA
- GSTA5 (glutathione S-transferase alpha 5): enables, IEA; ISS; IBA
- GSTP1 (glutathione S-transferase pi 1): enables, IDA PMID:1540159; EXP PMID:1567427; IDA (has input (E)-4-hydroxynon-2-enal; has input glutathionate(1-); part of negative regulation of ferroptosis) PMID:38016474; EXP PMID:8433974; 3 more
- GSTT1 (glutathione S-transferase theta 1): enables, EXP PMID:16298388; IDA PMID:20097269; IDA PMID:9307035; IDA PMID:9434735; 2 more
- MGST2 (microsomal glutathione S-transferase 2): enables, IDA PMID:23409838; EXP PMID:26066610; IDA PMID:8703034; IEA; 1 more

Shown not to apply (3):
- CLIC2 (CLIC family member 2): enables, IDA PMID:15147738
- MGST3 : enables, IDA PMID:9278457
- SH3BGRL3 (SH3 domain binding glutamate rich protein like 3): enables, IDA PMID:11137621
